Organism: Rattus norvegicus
Source: Rat Genome Database disease ontology annotations
Evidence codes: ISO sequence orthology

Genes annotated directly (3):
- Insr (insulin receptor): ISO PMID:14722613
- Ccr2 (C-C motif chemokine receptor 2): ISO PMID:19277603
- Lmna (lamin A/C): ISO from ClinVar PMID:12015247; ISO PMID:12196663

Disease: lipoatrophic diabetes mellitus
A type 2 diabetes mellitus that is characterized by severe insulin resistance and lipodystrophy.
Identifier: DOID:11712
Synonyms: FAMILIAL PARTIAL LIPODYSTROPHY 2; lipoatrophic diabetes
Parent terms: is a lipodystrophy; is a type 2 diabetes mellitus
